Organism: Homo sapiens
Source: Harmonizome dataset COMPARTMENTS Curated Protein Localization Evidence Scores
Set type: cellular component
Association: protein-cellular component associations by integrating evidence from manual literature curation
Measurement: association by literature curation

Genes (12):
- DNAH8 (dynein axonemal heavy chain 8)
- DNAH17 (dynein axonemal heavy chain 17)
- DNAH1 (dynein axonemal heavy chain 1)
- DNAH7 (dynein axonemal heavy chain 7)
- DNAH3 (dynein axonemal heavy chain 3)
- DNAH2 (dynein axonemal heavy chain 2)
- ODAD1 (outer dynein arm docking complex subunit 1)
- DNALI1 (dynein axonemal light intermediate chain 1)
- DNAI2 (dynein axonemal intermediate chain 2)
- DYNC2LI1 (dynein cytoplasmic 2 light intermediate chain 1)
- DNAH5 (dynein axonemal heavy chain 5)
- DNAH6 (dynein axonemal heavy chain 6)

Gene list: axonemal dynein complex
A dynein complex found in eukaryotic cilia and flagella; the motor domain heads interact with adjacent microtubules to generate a sliding force which is converted to a bending motion. May contain two or three dynein heavy chains as well as several light chains. (Gene Ontology, GO_0005858)
